# Rett syndrome

Organism: Mus musculus
Source: Rat Genome Database disease ontology annotations
Evidence codes: IAGP association of genotype and phenotype; IEP expression pattern; IMP mutant phenotype; ISO sequence orthology

A pervasive developmental disease that is characterized by normal early growth and development followed by a slowing of development, loss of purposeful use of the hands, distinctive hand movements, slowed brain and head growth, problems with walking, seizures, and intellectual disability.

Genes annotated directly (11):
- Adipoq (adiponectin, C1Q and collagen domain containing): ISO PMID:18710461
- Cdkl5 (cyclin dependent kinase like 5): ISO from ClinVar PMID:18414213; ISO from CTD PMID:19241098; ISO PMID:23242510
- Egr2 (early growth response 2): ISO from CTD PMID:19000991
- Foxg1 (forkhead box G1): IAGP from MouseDO; ISO from ClinVar PMID:18414213
- Gabbr2 (gamma-aminobutyric acid type B receptor subunit 2): ISO from ClinVar PMID:25741868
- Kcnj10 (potassium inwardly-rectifying channel, subfamily J, member 10): IEP PMID:21307341
- Map2 (microtubule-associated protein 2): ISO from ClinVar PMID:25741868
- Mecp2 (methyl CpG binding protein 2): IAGP from MouseDO; IMP PMID:11242117; ISO from OMIM; 6 more
- Mir199a-2 (microRNA 199a-2): IAGP from MouseDO
- Ptpn1 (protein tyrosine phosphatase, non-receptor type 1): ISO from CTD PMID:26214522
- Setdb1 (SET domain, bifurcated 1): severity, IMP PMID:20869373

Further genes annotated to more specific terms (3):
Atp6v1a, Smc1a, Snap25

Identifier: DOID:1206
Synonyms: autism, dementia, ataxia, and loss of purposeful hand use; autism, dementia, ataxia, loss of purposeful hand use syndrome; cerebroatrophic hyperammonemia; cerebroatrophic hyperammonemias; Rett's disorder; Rett's syndrome
Parent terms: is a pervasive developmental disorder; is a syndrome; is a X-Linked Intellectual Developmental Disorders
Child terms with annotated genes: congenital variant of Rett syndrome (4); developmental and epileptic encephalopathy 2 (4); Rett Syndrome, Atypical (3); Rett Syndrome, Zappella Variant (1)
